osteosarcoma
Homo sapiens, DISEASES (Jensen lab), experiments channel; confidence from 1 to 5

A bone sarcoma that is located in bone that has material basis in cells of mesenchymal origin. It usually involves bones and less frequently extraosseous sites. It often involves the long bones (particularly distal femur, proximal tibia, and proximal humerus).

Identifier: DOID:3347
Synonyms: OSRC; OSTEOBLASTIC OSTEOSARCOMA; osteogenic sarcoma; osteogenic sarcomas; osteoid sarcoma; osteosarcomas
Parent terms: is a bone sarcoma; is a Bone Tissue Neoplasms

Genes annotated directly (3):
- GLDC (glycine decarboxylase): confidence 1, TIGA
- UHRF2 (ubiquitin like with PHD and ring finger domains 2): confidence 1, TIGA
- GRM4 (glutamate metabotropic receptor 4): confidence 1, TIGA
